Organism: Mus musculus
Source: Gene Ontology annotations
Aspect: biological process
Evidence codes: IDA direct assay; IMP mutant phenotype; ISO sequence orthology; ISS sequence or structural similarity

Genes annotated directly (17):
- Zdhhc22 (zinc finger, DHHC-type containing 22): acts upstream of or within, IMP PMID:22399288 | involved in, ISO
- Zdhhc16 (zinc finger, DHHC domain containing 16): involved in, IDA PMID:26644582
- Selenok (selenoprotein K): acts upstream of or within, IMP PMID:23444136 | involved in, IDA PMID:25368151; ISO
- Zdhhc2 (zinc finger, DHHC domain containing 2): acts upstream of or within, IDA PMID:15603741
- Hhat (hedgehog acyltransferase): acts upstream of or within, IMP PMID:15075292
- Zdhhc20 (zinc finger, DHHC domain containing 20): involved in, ISO
- Zdhhc5 (zinc finger, DHHC domain containing 5): acts upstream of or within, IMP PMID:21820437; IDA PMID:22325201
- Zdhhc17 (zinc finger, DHHC domain containing 17): acts upstream of or within, IDA PMID:15603741 | involved in, IDA PMID:18596047; IDA PMID:25253725; ISO
- Zdhhc7 (zinc finger, DHHC domain containing 7): acts upstream of or within, IDA PMID:15603741 | involved in, IDA PMID:18596047; IMP PMID:19001095; IDA PMID:25253725; ISO
- Zdhhc15 (zinc finger, DHHC domain containing 15): acts upstream of or within, IDA PMID:15603741 | involved in, IDA PMID:18596047
- Zdhhc6 (zinc finger, DHHC domain containing 6): involved in, IDA PMID:25368151
- Zdhhc23 (zinc finger, DHHC domain containing 23): acts upstream of or within, IMP PMID:22399288 | involved in, ISO
- Glul (glutamate-ammonia ligase): involved in, ISS; ISO
- Zdhhc3 (zinc finger, DHHC domain containing 3): acts upstream of or within, IDA PMID:15603741 | involved in, IDA PMID:17151279; IDA PMID:18596047; IMP PMID:19001095; IDA PMID:25253725; 3 more
- Zdhhc8 (zinc finger, DHHC domain containing 8): acts upstream of or within, ISO
- Zdhhc1 (zinc finger, DHHC domain containing 1): acts upstream of or within, IDA PMID:15603741
- Zdhhc21 (zinc finger, DHHC domain containing 21): acts upstream of or within, IMP PMID:19997487

Further genes annotated to more specific terms (8):
Zdhhc19 Map6d1 Zdhhc9 Zdhhc11 Zdhhc14 Clip3 Zdhhc12 Zdhhc18

GO term: protein palmitoylation
The covalent attachment of a palmitoyl group to a protein.
Identifier: GO:0018345
Synonyms: protein amino acid palmitoylation
Parent terms: is a protein lipidation; is a protein acylation
Child terms with annotated genes: N-terminal protein palmitoylation (2); peptidyl-L-cysteine S-palmitoylation (16)
